Disease: autoinflammatory syndrome with cytopenia, hyperzincemia, and hypercalprotectinemia
Species: Xenopus laevis
Database: Alliance of Genome Resources disease annotations
Description: A vitamin metabolic disorder characterized by recurrent infections, hepatosplenomegaly, anemia (unresponsive to iron supplementation) and chronic systemic inflammation in the presence of high plasma concentrations of zinc and calprotectin that has material basis in heterozygous mutation in the PSTPIP1 gene on chromosome 15q24.
Identifier: DOID:0061185
Synonyms: AICZC; hyperzincemia with functional zinc depletion; HZHC syndrome
Parent terms: is a vitamin metabolic disorder; is a autosomal dominant disease; is a Hyperzincemia and Hypercalprotectinemia
Evidence codes: IEA electronic annotation

Associated genes (2):
- pstpip1.L (proline-serine-threonine phosphatase interacting protein 1 L homeolog): implicated via orthology, IEA based on PSTPIP1 (Hsa)
- pstpip1.S (proline-serine-threonine phosphatase interacting protein 1 S homeolog): implicated via orthology, IEA based on PSTPIP1 (Hsa)
